NAC105 (AT5G66300)
Arabidopsis thaliana, AGRIS AtRegNet

Confirmed direct targets, PMID 25533953 (1):
AT4G28370

Confirmed direct targets, activated, PMID 25265867 (1):
- VND7 (vascular related NAC-domain protein 7)
